Relations of Homo sapiens NFATC2IP in curated interaction databases, through Pathway Commons

NFATC2IP interacts with ACTR6 (IntAct/BioGRID) [PMID 28514442, 33961781]; AR (BioGRID) [PMID 33640491]; BATF3 (BioGRID) [PMID 10878360]; C22orf39 (IntAct/BioGRID) [PMID 32296183]; CALM1 (BioGRID) [PMID 33961781]; CALM2 (BioGRID) [PMID 33961781]; CALM3 (BioGRID) [PMID 33961781]; CALR (IntAct) [PMID 32814053]; CBX3 (BioGRID) [PMID 34079125]; CCDC157 (IntAct/BioGRID) [PMID 32296183]; CENPA (BioGRID) [PMID 34079125]; CHD8 (IntAct/BioGRID) [PMID 28514442, 33961781]; COIL (BioGRID) [PMID 34079125]; COL8A1 (BioGRID) [PMID 33961781]; DAAM2 (BioGRID) [PMID 33961781]; DLST (IntAct) [PMID 32814053]; DMAP1 (IntAct/BioGRID) [PMID 28514442, 33961781]; DNAL4 (IntAct/BioGRID) [PMID 32296183]; E2F4 (BioGRID) [PMID 35253629]; EIF4G1 (IntAct/BioGRID) [PMID 28514442]; EIF4G3 (IntAct/BioGRID) [PMID 28514442, 33961781]; ELF2 (IntAct/BioGRID) [PMID 28514442, 33961781]; FOS (IntAct/BioGRID) [PMID 25609649]; GET4 (BioGRID) [PMID 35831314]; GNL2 (BioGRID) [PMID 33961781].
NFATC2IP interacts with GTF2I (BioGRID) [PMID 26344197]; H2BC10 (IntAct/BioGRID) [PMID 25281560, 34079125]; H2BC4 (IntAct/BioGRID) [PMID 25281560, 34079125]; H2BC6 (IntAct/BioGRID) [PMID 25281560, 34079125]; H2BC7 (IntAct/BioGRID) [PMID 25281560, 34079125]; H2BC8 (IntAct/BioGRID) [PMID 25281560, 34079125]; H3-3A (BioGRID) [PMID 36089195]; H3-3B (BioGRID) [PMID 36089195]; H3C1 (BioGRID) [PMID 36089195]; H3C10 (BioGRID) [PMID 36089195]; H3C11 (BioGRID) [PMID 36089195]; H3C12 (BioGRID) [PMID 36089195]; H3C2 (BioGRID) [PMID 36089195]; H3C3 (BioGRID) [PMID 36089195]; H3C4 (BioGRID) [PMID 36089195]; H3C6 (BioGRID) [PMID 36089195]; H3C7 (BioGRID) [PMID 36089195]; H3C8 (BioGRID) [PMID 36089195]; HBZ (BioGRID) [PMID 33961781]; HNRNPH1 (BioGRID) [PMID 26760575]; LMNA (BioGRID) [PMID 34079125]; MOV10 (BioGRID) [PMID 22658674]; NEK7 (IntAct) [PMID 32814053]; NMNAT1 (IntAct/BioGRID) [PMID 32296183]; NTAQ1 (IntAct/BioGRID) [PMID 28514442, 33961781].
NFATC2IP interacts with NUP43 (BioGRID) [PMID 37689310]; NXF1 (BioGRID) [PMID 22658674]; OSCP1 (BioGRID) [PMID 33961781]; P4HA3 (IntAct/BioGRID) [PMID 28514442, 33961781]; PARP1 (BioGRID) [PMID 34079125]; PDLIM5 (IntAct/BioGRID) [PMID 28514442, 33961781]; PDLIM7 (IntAct/BioGRID) [PMID 28514442, 33961781]; POF1B (BioGRID) [PMID 35831314]; PYCARD (BioGRID) [PMID 33961781]; RHEB (IntAct/BioGRID) [PMID 28514442, 33961781]; RNF4 (IntAct) [PMID 17762865]; RNMT (BioGRID) [PMID 26344197]; RPL26 (IntAct/BioGRID) [PMID 30021884]; SERF2 (BioGRID) [PMID 33961781]; SMARCA1 (IntAct/BioGRID) [PMID 28514442]; SMNDC1 (BioGRID) [PMID 26344197]; SNRNP40 (BioGRID) [PMID 37689310]; SNRPG (IntAct) [PMID 32814053]; SRCAP (IntAct/BioGRID) [PMID 28514442, 33961781]; SUMO2 (BioGRID) [PMID 32786267]; TCEA1 (BioGRID) [PMID 26344197]; TERF2IP (BioGRID) [PMID 34079125]; TMA7 (BioGRID) [PMID 26344197]; TRAF1 (BioGRID) [PMID 11435475]; TRAF2 (BioGRID) [PMID 11435475].
NFATC2IP interacts with TRAF3 (BioGRID) [PMID 11435475]; TRAF5 (BioGRID) [PMID 11435475]; TRAF6 (BioGRID) [PMID 11435475]; TSNAX (BioGRID) [PMID 35831314]; VPS72 (IntAct/BioGRID) [PMID 28514442, 33961781]; ZDHHC17 (IntAct/BioGRID) [PMID 24705354]; ZMAT2 (BioGRID) [PMID 26344197]; ZNF330 (BioGRID) [PMID 34079125]; ZNHIT1 (IntAct/BioGRID) [PMID 28514442, 33961781]; ZRANB1 (BioGRID) [PMID 35944360].